GO term: RNA polymerase II transcription repressor complex
Species: Canis lupus familiaris
Database: Gene Ontology annotations
Description: A protein complex, located in the nucleus, that possesses activity that prevents or downregulates transcription from a RNA polymerase II promoter.
Identifier: GO:0090571
Parent terms: is a transcription repressor complex; is a nuclear protein-containing complex
Child terms with annotated genes: negative cofactor 2 complex (2); DRM complex (1); Mad-Max complex (2); beta-catenin-ICAT complex (1)
Aspect: cellular component
Evidence codes: IEA electronic annotation

Genes annotated directly: part of, IEA (6):
DDX20, E2F6, ETV3, FOXO3, LIN54, TBX15

Further genes annotated to more specific terms (6):
- DR1 (down-regulator of transcription 1)
- DRAP1 (DR1 associated protein 1)
- CTNNB1 (catenin beta 1)
- LIN52 (lin-52 DREAM MuvB core complex component)
- MXI1 (MAX interactor 1, dimerization protein)
- MNT (MAX network transcriptional repressor)
